# Idiopathic Generalized Epilepsy 5

Organism: Homo sapiens
Source: Rat Genome Database disease ontology annotations
Evidence codes: IAGP association of genotype and phenotype

An idiopathic generalized epilepsy that has material basis in variation in a region on chromosome 10p11.22.

Genes annotated directly (1):
- KMT2B (lysine methyltransferase 2B): IAGP from ClinVar PMID:25741868

Identifier: DOID:9009311
Synonyms: EIG5
Parent terms: is a Idiopathic Generalized Epilepsy
